microRNA set: GBA2
Species: Homo sapiens
Database: miEAA, miRTarBase mature

microRNAs (41):
hsa-miR-6511b-5p, hsa-miR-676-3p, hsa-miR-5692a, hsa-miR-4755-3p, hsa-miR-2355-3p, hsa-miR-4271, hsa-miR-1286, hsa-miR-125a-3p, hsa-miR-4518, hsa-miR-8062, hsa-miR-4257, hsa-miR-766-5p, hsa-miR-6783-5p, hsa-miR-873-5p, hsa-miR-5196-5p, hsa-miR-6811-5p, hsa-miR-6823-5p, hsa-miR-6822-5p, hsa-miR-4747-5p, hsa-miR-4725-3p, hsa-miR-3173-3p, hsa-miR-4710, hsa-miR-455-3p, hsa-miR-552-3p, hsa-miR-6780b-5p,
hsa-miR-576-5p, hsa-miR-3928-3p, hsa-miR-1266-5p, hsa-miR-3915, hsa-miR-6750-5p, hsa-miR-4722-5p, hsa-miR-4284, hsa-miR-6768-3p, hsa-miR-4533, hsa-miR-24-3p, hsa-miR-6847-5p, hsa-miR-3934-3p, hsa-miR-6891-5p, hsa-miR-296-3p, hsa-miR-4753-5p, hsa-miR-6758-5p
